Organism: Homo sapiens
Source: miEAA, miRPathDB Reactome mature

microRNAs (1):
- hsa-miR-17-3p

microRNA set: ROBO receptors bind AKAP5
